microRNA set: Morphine addiction
Species: Rattus norvegicus
Database: miEAA, KEGG mature

microRNAs (4):
rno-miR-150-5p, rno-miR-290, rno-miR-30e-5p, rno-miR-342-3p
